GO term: selenol Se-methyltransferase activity
Species: Mus musculus
Database: Gene Ontology annotations
Description: Catalysis of the reaction: R + Se-Adenosylselenomethionine = CH3-R + Se-Adenosyl-L-selenohomocysteine.
Identifier: GO:0098603
Parent terms: is a methyltransferase activity
Aspect: molecular function
Evidence codes: IDA direct assay; IEA electronic annotation

Genes annotated directly (1):
- Hnmt (histamine N-methyltransferase): enables, IDA (part of selenium compound metabolic process) PMID:1711890; IEA
